cell wall modification involved in abscission
Arabidopsis thaliana, Gene Ontology annotations

A cellular process that results in the breakdown of the cell wall that contributes to the process of abscission.

Identifier: GO:0009830
Parent terms: is a plant-type cell wall modification; is a cell wall disassembly; part of abscission
Aspect: biological process
Evidence codes: IEA electronic annotation; TAS traceable author statement

Genes annotated directly (3):
- PGAZAT (polygalacturonase ADPG2-like protein): acts upstream of or within, TAS PMID:19168715 | involved in, IEA
- QRT2 (Pectin lyase-like superfamily protein): acts upstream of or within, TAS PMID:19168715 | involved in, IEA
- ADPG1 (Pectin lyase-like superfamily protein): acts upstream of or within, TAS PMID:19168715 | involved in, IEA
